# MP_SMALL_PUPIL

Organism: Mus musculus
Source: MSigDB 2026.2.Mm, Mammalian Phenotype Ontology

smaller than normal size of the central circular aperture of the iris through which light rays enter the eye

Members (6):
- Cap2 (cyclase associated actin cytoskeleton regulatory protein 2)
- Cryge (crystallin, gamma E)
- Foxe3 (forkhead box E3)
- Maf (MAF bZIP transcription factor)
- Ntrk1 (neurotrophic tyrosine kinase, receptor, type 1)
- Rab18 (RAB18, member RAS oncogene family)

Exact source: MP:0001320
